GO term: N-acetylglucosamine-6-sulfatase activity
Species: Xenopus tropicalis
Database: Gene Ontology annotations
Description: Catalysis of the hydrolysis of the 6-sulfate group of the N-acetyl-D-glucosamine 6-sulfate units of heparan sulfate and keratan sulfate.
Identifier: GO:0008449
Synonyms: N-acetylglucosamine-6-sulphatase activity
Parent terms: is a sulfuric ester hydrolase activity
Aspect: molecular function
Evidence codes: IBA biological aspect of ancestor; IEA electronic annotation

Genes annotated directly (3):
- sulf1 (sulfatase 1): enables, IEA; IBA
- sulf2 (sulfatase 2): enables, IEA; IBA
- gns (glucosamine (N-acetyl)-6-sulfatase): enables, IEA; IBA
